adult olfactory receptor neuron Or49b
Drosophila melanogaster, Alliance of Genome Resources curated wild-type expression

Adult olfactory receptor neuron (ORN) that expresses Or49b (Benton et al., 2025). Its dendrite transduces signals from antennal basiconic sensillum ab11 and it responds to methylphenols and indole (Benton et al., 2025). Its axon innervates antennal lobe glomerulus VA5, bilaterally (Benton et al., 2025). It develops from an Nba precursor (Benton et al., 2025). There are around 6-8 of these cells on each side (Benton et al., 2025).

Identifier: FBbt:00067061
Synonyms: adult ORN Or49b; odorant receptor neuron Or49b; ORN (Or49b); ORN ab11A; ORN_VA5
Parent terms: is a antennal olfactory receptor neuron of basiconic sensillum; is a bilateral antennal lobe receptor neuron

Genes expressed here (1):
- Or49b (Odorant receptor 49b): (adult stage, in situ reporter) PMID:16139209; (adult stage, in situ reporter) PMID:16139208; 1 more
